primary hyperoxaluria type 3
Homo sapiens, GenCC gene-disease validity submissions

Identifier: MONDO:0013327

Genes (1):
- HOGA1 (4-hydroxy-2-oxoglutarate aldolase 1): definitive (autosomal recessive, ClinGen) PMID:20797690 PMID:21896830; strong (autosomal recessive, Labcorp Genetics (formerly Invitae)) PMID:316514 PMID:22391140; definitive (autosomal recessive, Myriad Women's Health); supportive (autosomal recessive, Orphanet); 2 more
